microRNA set: relaxation of skeletal muscle (GO:0090076)
Species: Mus musculus
Database: miEAA, GO Annotations indirect mature

microRNAs (11):
mmu-miR-15a-5p, mmu-miR-1954, mmu-miR-24-3p, mmu-miR-26a-5p, mmu-miR-323-3p, mmu-miR-33-5p, mmu-miR-340-5p, mmu-miR-488-3p, mmu-miR-669b-5p, mmu-miR-669g, mmu-miR-741-3p
